positive regulation of primary miRNA processing
Arabidopsis thaliana, Gene Ontology annotations

Any process that activates or increases the frequency, rate or extent of primary microRNA processing.

Identifier: GO:2000636
Synonyms: positive regulation of pri-miRNA processing; positive regulation of primary microRNA processing
Parent terms: is a positive regulation of miRNA processing; is a regulation of primary miRNA processing
Regulates: positively regulates primary miRNA processing
Aspect: biological process
Evidence codes: IBA biological aspect of ancestor; IMP mutant phenotype

Genes annotated directly (1):
- EMB2770 (pre-mRNA splicing factor-like protein): involved in, IMP PMID:23268445; IBA
